Phenotype: lactic acidosis
Species: Mus musculus
Database: Mouse Genome Informatics, Mammalian Phenotype annotations of single-gene genotypes
Description: a form of acidosis in which an accumulation of lactic acid in tissues occurs; causes include tissue hypoxia and drug effects
Identifier: MP:0012552
Parent terms: is a metabolic acidosis

Genes whose perturbation gives this phenotype (2):
- Hacd2 (3-hydroxyacyl-CoA dehydratase 2): Hacd2<tm1a(EUCOMM)Hmgu>/Hacd2<tm1a(EUCOMM)Hmgu> PMID:36693621
- mt-Nd6 (NADH dehydrogenase 6, mitochondrial): mt-Nd6<m2Jiha> PMID:20674568
